GO term: maternal behavior
Species: Macaca mulatta
Database: Gene Ontology annotations
Description: Female behaviors associated with the care and rearing of offspring.
Identifier: GO:0042711
Synonyms: maternal behaviour
Parent terms: is a parental behavior
Aspect: biological process
Evidence codes: IEA electronic annotation; ISS sequence or structural similarity

Genes annotated directly (1):
- OXTR (oxytocin receptor): involved in, IEA; ISS
